Nostoc commune: curated Gene Ontology annotations
Source: UniProt-GOA
Evidence codes: ISS sequence or structural similarity

5'-3' RNA polymerase activity (molecular function, GO:0034062)
- rpoC2 (DNA-directed RNA polymerase subunit beta'): enables, ISS
